Organism: Gallus gallus
Source: Gene Ontology annotations
Aspect: cellular component
Evidence codes: IEA electronic annotation; ISS sequence or structural similarity

Genes annotated directly (3):
- PSMC1: part of, IEA; ISS
- PSMD13: part of, ISS
- PSMD1: part of, IEA; ISS

Genes annotated directly: part of, IEA (9):
PSMD11 PSMD12 PSMD2 PSMD5 PSMD4 PSMD3 PSMC6 PSMD14 PSMD6

Further genes annotated to more specific terms (9):
ADRM1, PSMC5, PSMD10, PSMD7, PSMD8, PSMD9, PSME1, PSME3, SHFM1

GO term: proteasome accessory complex
A protein complex, that caps one or both ends of the proteasome core complex and regulates entry into, or exit from, the proteasome core complex.
Identifier: GO:0022624
Parent terms: is a protein-containing complex; part of proteasome complex; part of intracellular anatomical structure
Child terms with annotated genes: proteasome regulatory particle (19); proteasome activator complex (2)
